dolichyl-phosphate-mannose-protein mannosyltransferase activity (GO:0004169)
Mus musculus, miEAA, GO Annotations indirect mature

microRNAs (3):
mmu-miR-504-5p, mmu-miR-494-3p, mmu-miR-466i-3p
